Curated Gene Ontology annotations of one organism
Evidence codes: ISS sequence or structural similarity

NADH dehydrogenase (ubiquinone) activity (molecular function, GO:0008137)
- MT-ND6 (NADH-ubiquinone oxidoreductase chain 6): enables, ISS
- MT-ND2 (NADH-ubiquinone oxidoreductase chain 2): enables, ISS
- MT-ND5 (NADH-ubiquinone oxidoreductase chain 5): enables, ISS
- MT-ND4L (NADH-ubiquinone oxidoreductase chain 4L): enables, ISS
- MT-ND1 (NADH-ubiquinone oxidoreductase chain 1): enables, ISS
- MT-ND4 (NADH-ubiquinone oxidoreductase chain 4): enables, ISS
- MT-ND3 (NADH-ubiquinone oxidoreductase chain 3): enables, ISS

cytochrome-c oxidase activity (molecular function, GO:0004129)
- MT-CO2 (Cytochrome c oxidase subunit 2): enables, ISS; contributes to, ISS
- MT-CO3 (Cytochrome c oxidase subunit 3): enables, ISS
- MT-CO1 (Cytochrome c oxidase subunit 1): enables, ISS; contributes to, ISS

proton channel activity (molecular function, GO:0015252)
- MT-ATP6 (ATP synthase F(0) complex subunit a): enables, ISS

mitochondrial electron transport, NADH to ubiquinone (biological process, GO:0006120)
- MT-ND6: involved in, ISS
- MT-ND2: involved in, ISS
- MT-ND5: involved in, ISS
- MT-ND1: involved in, ISS
- MT-ND4: involved in, ISS
- MT-ND3: involved in, ISS

mitochondrial respiratory chain complex I assembly (biological process, GO:0032981)
- MT-ND6: involved in, ISS
- MT-ND2: involved in, ISS
- MT-ND5: involved in, ISS
- MT-ND1: involved in, ISS
- MT-ND4: involved in, ISS

proton motive force-driven ATP synthesis (biological process, GO:0015986)
- MT-ATP6: involved in, ISS

proton transmembrane transport (biological process, GO:1902600)
- MT-ATP6: involved in, ISS

respiratory chain complex IV assembly (biological process, GO:0008535)
- MT-CO3: involved in, ISS

cytoplasm (cellular component, GO:0005737)
- CRYAA (Alpha-crystallin A chain): located in, ISS

cytosol (cellular component, GO:0005829)
- CYCS (Cytochrome c): located in, ISS

mitochondrial inner membrane (cellular component, GO:0005743)
- MT-CO2: located in, ISS
- MT-CO3: located in, ISS
- MT-ND6: located in, ISS
- MT-ND2: located in, ISS
- MT-ND5: located in, ISS
- MT-CYB (Cytochrome b): located in, ISS
- MT-ND4L: located in, ISS
- MT-CO1: located in, ISS
- MT-ND1: located in, ISS
- MT-ND4: located in, ISS
- MT-ND3: located in, ISS

nucleus (cellular component, GO:0005634)
- CRYAA: located in, ISS

proton-transporting ATP synthase complex (cellular component, GO:0045259)
- MT-ATP6: part of, ISS
- MT-ATP8 (ATP synthase F(0) complex subunit 8): part of, ISS

respiratory chain complex I (cellular component, GO:0045271)
- MT-ND4L: part of, ISS

respiratory chain complex IV (cellular component, GO:0045277)
- MT-CO2: part of, ISS
- MT-CO3: part of, ISS
- MT-CO1: part of, ISS

Organism: Hippopotamus amphibius
